microRNA set: dephosphorylation of RNA polymerase II C-terminal domain
Species: Homo sapiens
Database: miEAA, miRPathDB GO Biological process mature

microRNAs (2):
hsa-miR-424-5p, hsa-miR-497-5p
